Organism: Rattus norvegicus
Source: PathWhiz, Enrichment Map gene sets
Note: members projected from human orthologs

Genes (4):
Cyp1a2, Slc6a2, Cyp2d4, Slc6a4

Pathway: Imipramine Metabolism Pathway
Identifier: PW000601
